Organism: Homo sapiens
Source: miEAA, MNDR precursor

microRNAs (11):
hsa-mir-1-1, hsa-mir-122, hsa-mir-130a, hsa-mir-192, hsa-mir-196a-1, hsa-mir-296, hsa-mir-301a, hsa-mir-30a, hsa-mir-30b, hsa-mir-30c-2, hsa-mir-324

microRNA set: Chronic hepatitis c
